# Insulin Sensitivity

Organism: Homo sapiens
Source: Enrichr library DisGeNET
Set type: genes associated with a disease
Resource: https://www.disgenet.org

Genes (54):
ACACB, ADIPOQ, ADRB2, AHR, AR, C3, CASP1, CD36, CPE, CTF1, EGFR, FGF19, GH1, GNAS, GPX3, HMGA1, HMOX1, HSD11B1, IGFALS, IGFBP2, INS, INSR, IRS1, IRS2, KCNJ11,
KLF14, LEP, LEPR, LIPC, MC4R, NEIL1, NOS3, NR4A1, NR4A3, PIK3R1, PLTP, PPARA, PPARG, PRKAA1, PRKAA2, PTEN, PTPN1, RETN, SCD, SELENOP, SIRT1, SLC2A4, SOD2, SREBF1, SREBF2,
STS, TNF, TRIB3, XBP1
